Gene list: leukemia, myelogenous, chronic, bcr-abl positive; neovascularization, pathologic
Species: Homo sapiens
Database: Harmonizome dataset GAD Gene-Disease Associations
Description: disease cluster belonging to disease group cancer (Genetic Association Database)
Set type: disease
Association: gene-disease associations curated from genetic association studies
Measurement: genetic association by data aggregation from genome-wide association and other genetic association studies

Genes (40):
- ABCB1 (ATP binding cassette subfamily B member 1)
- ABCG2 (ATP binding cassette subfamily G member 2 (JR blood group))
- APAF1 (apoptotic peptidase activating factor 1)
- BAX (BCL2 associated X, apoptosis regulator)
- BCL2 (BCL2 apoptosis regulator)
- BCL2L11 (BCL2 like 11)
- BCL2L2 (BCL2 like 2)
- BCL6 (BCL6 transcription repressor)
- BIRC5 (baculoviral IAP repeat containing 5)
- CASP1 (caspase 1)
- CASP10 (caspase 10)
- CASP3 (caspase 3)
- CASP7 (caspase 7)
- CASP8 (caspase 8)
- CASP9 (caspase 9)
- CSF2 (colony stimulating factor 2)
- CSF3 (colony stimulating factor 3)
- CYP3A5 (cytochrome P450 family 3 subfamily A member 5)
- FAS (Fas cell surface death receptor)
- FASLG (Fas ligand)
- FLT3 (fms related receptor tyrosine kinase 3)
- GNB3 (G protein subunit beta 3)
- GZMB (granzyme B)
- IFNG (interferon gamma)
- IFNGR1 (interferon gamma receptor 1)
- IFNGR2 (interferon gamma receptor 2)
- IL1A (interleukin 1 alpha)
- IL1B (interleukin 1 beta)
- IL1R1 (interleukin 1 receptor type 1)
- IL1RN (interleukin 1 receptor antagonist)
- JAK3 (Janus kinase 3)
- KDR (kinase insert domain receptor)
- ORM1 (orosomucoid 1)
- PDCD1 (programmed cell death 1)
- PTK2 (protein tyrosine kinase 2)
- SLC22A1 (solute carrier family 22 member 1)
- TNFRSF1B (TNF receptor superfamily member 1B)
- ULK3 (unc-51 like kinase 3)
- VEGFA (vascular endothelial growth factor A)
- WT1 (WT1 transcription factor)
